GO term: protein localization to vacuolar membrane
Species: Saccharomyces cerevisiae S288C
Database: Gene Ontology annotations
Description: A process in which a protein is transported to, or maintained in, a location within a vacuolar membrane.
Identifier: GO:1903778
Synonyms: protein localisation in vacuolar membrane; protein localisation to vacuolar membrane; protein localization in vacuolar membrane
Parent terms: is a protein localization to membrane; is a protein localization to vacuole
Child terms with annotated genes: protein targeting to vacuolar membrane (5)
Aspect: biological process
Evidence codes: IBA biological aspect of ancestor; IMP mutant phenotype

Genes annotated directly (5):
- VAC14 (Vac14p): involved in, IMP (has input FIG4) PMID:14528018
- VPH1 (H(+)-transporting V0 sector ATPase subunit a): acts upstream of or within, IMP (has input YPT7) PMID:34342352
- GTR1 (Rag GTPase GTR1): involved in, IMP (has input TOR1) PMID:25046117
- GTR2 (Gtr2p): involved in, IMP (has input TOR1) PMID:25046117
- VAC7 (Vac7p): involved in, IMP (has input ATG18) PMID:17699591; IBA

Further genes annotated to more specific terms (5):
CCZ1, HFL1, MMS2, MON1, UBC13
